Transcription factor: HES1 (hes family bHLH transcription factor 1)
Species: Homo sapiens
Database: TFLink, small-scale evidence

Targets (9):
- ASCL1 (achaete-scute family bHLH transcription factor 1): chromatin immunoprecipitation assay, electrophoretic mobility shift assay, inferred by curator [GTRD, HTRI, TRRUST]; PMID 9144241, 21573214, 27924024, 11054669, 29087512, 22900683
- CD4 (CD4 molecule): inferred by curator [TRRUST]; PMID 29087512, 11287612
- CTNND2 (catenin delta 2): inferred by curator [TFactS_via_DoRothea]; PMID 22761861, 21106062
- DBF4 (DBF4-CDC7 kinase regulatory subunit): chromatin immunoprecipitation assay, inferred by curator [GTRD, TRRUST]; PMID 29087512, 27924024, 12420215
- E2F1 (E2F transcription factor 1): chromatin immunoprecipitation assay, inferred by curator [GTRD, TFactS_via_DoRothea, TRRUST]; PMID 22761861, 29087512, 15467735, 27924024
- HTR1A (5-hydroxytryptamine receptor 1A): inferred by curator [TRRUST]; PMID 29087512, 18499474
- MAP2 (microtubule associated protein 2): inferred by curator [TRRUST]; PMID 19880519, 29087512
- PTEN (phosphatase and tensin homolog): inferred by curator [TRRUST]; PMID 29087512, 18414037
- PTGDS (prostaglandin D2 synthase): chromatin immunoprecipitation assay, electrophoretic mobility shift assay, inferred by curator [HTRI, TRRUST]; PMID 29087512, 22900683, 15743775
